Cell type: Pretubular aggregate, Kidney
Species: Homo sapiens
Database: singleCellBase
Papers: Single-cell transcriptomics reveals gene expression dynamics of Human fetal kidney development | Generation of Human PSC-Derived Kidney Organoids with Patterned Nephron Segments and a De Novo Vascular Network
Tissue: Kidney

Markers, PMID 30789893 (3):
- CCND1 (cyclin D1)
- WNT4 (Wnt family member 4)
- LHX1 (LIM homeobox 1)

Markers, PMID 31303547 (2):
LHX1 PAX8
